Organism: Homo sapiens
Source: DisGeNET, curated associations
Class: Neoplastic Process

Associated genes (21):
- ATR (ATR checkpoint kinase): score 0.30; UNIPROT; 0 papers
- EPHA8 (EPH receptor A8): score 0.30; UNIPROT; 0 papers
- FGFR1 (fibroblast growth factor receptor 1): score 0.30; UNIPROT; 0 papers
- GRK6 (G protein-coupled receptor kinase 6): score 0.30; UNIPROT; 0 papers
- MAK (male germ cell associated kinase): score 0.30; UNIPROT; 0 papers
- PDGFRB (platelet derived growth factor receptor beta): score 0.30; UNIPROT; 0 papers
- PKN1 (protein kinase N1): score 0.30; UNIPROT; 0 papers
- TTN (titin): score 0.30; UNIPROT; 0 papers
- RPS6KA4 (ribosomal protein S6 kinase A4): score 0.30; UNIPROT; 0 papers
- CDC42BPB (CDC42 binding protein kinase beta): score 0.30; UNIPROT; 0 papers
- TESK2 (testis associated actin remodelling kinase 2): score 0.30; UNIPROT; 0 papers
- SMG1 (SMG1 nonsense mediated mRNA decay associated PI3K related kinase): score 0.30; UNIPROT; 0 papers
- RPS6KC1 (ribosomal protein S6 kinase C1): score 0.30; UNIPROT; 0 papers
- TRPM7 (transient receptor potential cation channel subfamily M member 7): score 0.30; UNIPROT; 0 papers
- CAMK1G (calcium/calmodulin dependent protein kinase IG): score 0.30; UNIPROT; 0 papers
- CDK15 (cyclin dependent kinase 15): score 0.30; UNIPROT; 0 papers
- DCLK3 (doublecortin like kinase 3): score 0.30; UNIPROT; 0 papers
- NRK (Nik related kinase): score 0.30; UNIPROT; 0 papers
- ANKK1 (ankyrin repeat and kinase domain containing 1): score 0.30; UNIPROT; 0 papers
- EPHA10 (EPH receptor A10): score 0.30; UNIPROT; 0 papers
- MYLK4 (myosin light chain kinase family member 4): score 0.30; UNIPROT; 0 papers

Disease: Infiltrating duct carcinoma of female breast
UMLS: C3165106
